# protein O-linked glycosylation via glucose

Organism: Macaca mulatta
Source: Gene Ontology annotations
Aspect: biological process
Evidence codes: IBA biological aspect of ancestor; IEA electronic annotation

A glycoprotein biosynthetic process starting with the covalent linkage of a glucose via a beta-glycosidic bond to the oxygen atom of a serine, threonine or tyrosine side chain in a protein, which can be further elongated with the sequential addition of sugar units resulting in the formation of a protein O-linked glycan.

Genes annotated directly (3):
- GXYLT2 (glucoside xylosyltransferase 2): involved in, IBA; IEA
- XXYLT1 (xyloside xylosyltransferase 1): involved in, IBA; IEA
- YAF2 (YY1 associated factor 2): involved in, IEA; IBA

Genes annotated directly: involved in, IEA (4):
- EXPH5 (exophilin 5)
- GXYLT1 (glucoside xylosyltransferase 1)
- POGLUT1 (protein O-glucosyltransferase 1)
- POGLUT2 (protein O-glucosyltransferase 2)

Identifier: GO:0180059
Parent terms: is a protein O-linked glycosylation
